# enteroendocrine cell

Organism: Danio rerio
Source: Alliance of Genome Resources curated wild-type expression
Aspect: zebrafish anatomy

An endocrine cell that is located in the epithelium of the gastrointestinal tract.

Genes expressed here (7):
- fev (FEV transcription factor, ETS family member): (Larval:Protruding-mouth, RNA in situ) PMID:32867764
- gcga (glucagon a): (Larval:Protruding-mouth, RNA in situ) PMID:23352790; (Larval:Day 5, RNA in situ) PMID:23484013
- ghrl (ghrelin and obestatin prepropeptide): (Larval:Day 4, RNA in situ) PMID:32867764
- insl5b (insulin like 5b): (Adult, RNA in situ) PMID:29319231
- mlnl (motilin-like): (Larval:Day 4, RNA in situ) PMID:32867764
- nkx2.2a (NK2 homeobox 2a): (Larval:Protruding-mouth, RNA in situ) PMID:18804112; (Larval:Day 4, RNA in situ) PMID:19253392
- pyyb (peptide YYb): (Larval:Day 5, RNA in situ) PMID:41709118; (Larval:Day 4, RNA in situ) PMID:23352790; 1 more

Further genes annotated to more specific terms (10):
cdx1b cdx4 gck lamc2 map3k15 nmba pax4 slc7a7 sst1.1 sst2

Identifier: ZFA:0009097
Synonyms: enteroendocrine cells
Parent terms: is a endocrine cell
Child terms with annotated genes: D cell (10)
